Organism: Bos taurus
Source: Gene Ontology annotations
Aspect: molecular function
Evidence codes: IBA biological aspect of ancestor; IEA electronic annotation; ISS sequence or structural similarity

Genes annotated directly (3):
- SLC26A2 (solute carrier family 26 member 2): enables, IBA; IEA; ISS
- SLC26A8 (solute carrier family 26 member 8): enables, IBA; IEA
- SLC26A7 (solute carrier family 26 member 7): enables, IBA; IEA

Genes annotated directly: enables, IBA (5):
SLC26A10, SLC26A11, SLC26A3, SLC26A4, SLC26A5

Further genes annotated to more specific terms (4):
SLC26A6, SLC13A1, SLC26A1, UCP2

GO term: sulfate transmembrane transporter activity
Enables the transfer of sulfate ions, SO4(2-), from one side of a membrane to the other.
Identifier: GO:0015116
Synonyms: sulphate transporter activity
Parent terms: is a sulfur compound transmembrane transporter activity
Child terms with annotated genes: secondary active sulfate transmembrane transporter activity (10)
